protein targeting to ER
Macaca mulatta, Gene Ontology annotations

The process of directing proteins towards the endoplasmic reticulum (ER) using signals contained within the protein. One common mechanism uses a 16- to 30-residue signal sequence, typically located at the N-terminus of the protein and containing positively charged amino acids followed by a continuous stretch of hydrophobic residues, which directs the ribosome to the ER membrane and initiates transport of the growing polypeptide across the ER membrane.

Identifier: GO:0045047
Synonyms: protein targeting to endoplasmic reticulum; protein-endoplasmic reticulum targeting; protein-ER targeting
Parent terms: is a protein targeting; is a establishment of protein localization to endoplasmic reticulum
Child terms with annotated genes: SRP-dependent cotranslational protein targeting to membrane (16); post-translational protein targeting to endoplasmic reticulum membrane (12)
Aspect: biological process
Evidence codes: IBA biological aspect of ancestor; IEA electronic annotation

Genes annotated directly (1):
- ZFAND2B (zinc finger AN1-type containing 2B): involved in, IBA; IEA

Genes annotated directly: involved in, IEA (6):
- EDEM1 (ER degradation enhancing alpha-mannosidase like protein 1)
- SEC61G (SEC61 translocon subunit gamma)
- SRP54 (signal recognition particle 54)
- HERPUD1 (homocysteine inducible ER protein with ubiquitin like domain 1)
- MAN1A1 (mannosidase alpha class 1A member 1)
- VPS54 (VPS54 subunit of GARP complex)

Genes annotated directly: involved in, IBA (5):
SPCS1, SPCS2, SPCS3, SRPRA, SRPRB

Further genes annotated to more specific terms (21):
TRAM1, SRP68, SRP14, SSR3, GET4, SRP72, CHMP4B, SRP9, UBL4A, SGTB, SEC61B, HSPA5, TRAM2, TRAM1L1, SEC63, BAG6, SEC61A1, SGTA, H9H5Q1, SRP19, SEC62
